microRNA set: The phototransduction cascade
Species: Homo sapiens
Database: miEAA, miRPathDB Reactome mature

microRNAs (6):
- hsa-miR-1268a
- hsa-miR-1268b
- hsa-miR-1287-5p
- hsa-miR-493-3p
- hsa-miR-585-3p
- hsa-miR-6821-5p
